Factor: CREB1 (cAMP responsive element binding protein 1) (part 5 of 10)
Species: Homo sapiens
Database: GTRD 20.06
Method: at least one ChIP-seq meta-cluster of the factor in the promoter, -1000 to +100 bp from the transcription start site

Bound genes, continued:
ENSG00000261281, ENSG00000261299, ENSG00000261313, ENSG00000261332, ENSG00000261348, ENSG00000261349, ENSG00000261420, ENSG00000261423, ENSG00000261427, ENSG00000261431, ENSG00000261437, ENSG00000261439, ENSG00000261459, ENSG00000261471, ENSG00000261472, ENSG00000261485, ENSG00000261487, ENSG00000261496, ENSG00000261514, ENSG00000261522, ENSG00000261549, ENSG00000261553, ENSG00000261574, ENSG00000261575, ENSG00000261595,
ENSG00000261606, ENSG00000261611, ENSG00000261645, ENSG00000261672, ENSG00000261711, ENSG00000261717, ENSG00000261759, ENSG00000261761, ENSG00000261776, ENSG00000261782, ENSG00000261804, ENSG00000261811, ENSG00000261832, ENSG00000261884, ENSG00000261886, ENSG00000262001, ENSG00000262067, ENSG00000262099, ENSG00000262141, ENSG00000262294, ENSG00000262302, ENSG00000262304, ENSG00000262352, ENSG00000262384, ENSG00000262445,
ENSG00000262481, ENSG00000262495, ENSG00000262583, ENSG00000262587, ENSG00000262619, ENSG00000262633, ENSG00000262651, ENSG00000262660, ENSG00000262670, ENSG00000262678, ENSG00000262681, ENSG00000262691, ENSG00000262703, ENSG00000262728, ENSG00000262772, ENSG00000262801, ENSG00000262831, ENSG00000262855, ENSG00000262870, ENSG00000262879, ENSG00000262920, ENSG00000263020, ENSG00000263045, ENSG00000263063, ENSG00000263082,
ENSG00000263096, ENSG00000263125, ENSG00000263199, ENSG00000263212, ENSG00000263219, ENSG00000263237, ENSG00000263293, ENSG00000263307, ENSG00000263311, ENSG00000263312, ENSG00000263370, ENSG00000263396, ENSG00000263551, ENSG00000263585, ENSG00000263620, ENSG00000263627, ENSG00000263729, ENSG00000263748, ENSG00000263809, ENSG00000263884, ENSG00000263917, ENSG00000263934, ENSG00000263958, ENSG00000263963, ENSG00000264031,
ENSG00000264057, ENSG00000264058, ENSG00000264066, ENSG00000264070, ENSG00000264093, ENSG00000264138, ENSG00000264148, ENSG00000264176, ENSG00000264187, ENSG00000264289, ENSG00000264300, ENSG00000264311, ENSG00000264404, ENSG00000264431, ENSG00000264443, ENSG00000264488, ENSG00000264527, ENSG00000264538, ENSG00000264545, ENSG00000264589, ENSG00000264630, ENSG00000264668, ENSG00000264714, ENSG00000264772, ENSG00000264775,
ENSG00000264813, ENSG00000264834, ENSG00000264845, ENSG00000264860, ENSG00000264914, ENSG00000264920, ENSG00000264970, ENSG00000265008, ENSG00000265015, ENSG00000265028, ENSG00000265041, ENSG00000265118, ENSG00000265136, ENSG00000265233, ENSG00000265257, ENSG00000265293, ENSG00000265342, ENSG00000265451, ENSG00000265690, ENSG00000265758, ENSG00000265794, ENSG00000265799, ENSG00000265818, ENSG00000265853, ENSG00000265883,
ENSG00000265888, ENSG00000265907, ENSG00000265916, ENSG00000266013, ENSG00000266076, ENSG00000266086, ENSG00000266149, ENSG00000266202, ENSG00000266302, ENSG00000266304, ENSG00000266441, ENSG00000266473, ENSG00000266486, ENSG00000266501, ENSG00000266527, ENSG00000266575, ENSG00000266673, ENSG00000266718, ENSG00000266820, ENSG00000266824, ENSG00000266844, ENSG00000266865, ENSG00000266885, ENSG00000266904, ENSG00000266910,
ENSG00000266913, ENSG00000266929, ENSG00000266933, ENSG00000266943, ENSG00000266950, ENSG00000266955, ENSG00000266959, ENSG00000266960, ENSG00000266969, ENSG00000266997, ENSG00000267001, ENSG00000267002, ENSG00000267022, ENSG00000267036, ENSG00000267047, ENSG00000267059, ENSG00000267063, ENSG00000267082, ENSG00000267084, ENSG00000267110, ENSG00000267112, ENSG00000267120, ENSG00000267121, ENSG00000267135, ENSG00000267140,
ENSG00000267142, ENSG00000267144, ENSG00000267145, ENSG00000267147, ENSG00000267162, ENSG00000267166, ENSG00000267173, ENSG00000267174, ENSG00000267179, ENSG00000267185, ENSG00000267188, ENSG00000267191, ENSG00000267194, ENSG00000267199, ENSG00000267228, ENSG00000267239, ENSG00000267241, ENSG00000267261, ENSG00000267265, ENSG00000267268, ENSG00000267278, ENSG00000267280, ENSG00000267282, ENSG00000267287, ENSG00000267299,
ENSG00000267312, ENSG00000267314, ENSG00000267315, ENSG00000267318, ENSG00000267319, ENSG00000267321, ENSG00000267322, ENSG00000267332, ENSG00000267334, ENSG00000267335, ENSG00000267340, ENSG00000267348, ENSG00000267352, ENSG00000267359, ENSG00000267360, ENSG00000267375, ENSG00000267383, ENSG00000267385, ENSG00000267395, ENSG00000267396, ENSG00000267416, ENSG00000267422, ENSG00000267432, ENSG00000267436, ENSG00000267446,
ENSG00000267452, ENSG00000267472, ENSG00000267475, ENSG00000267477, ENSG00000267490, ENSG00000267500, ENSG00000267518, ENSG00000267519, ENSG00000267526, ENSG00000267530, ENSG00000267532, ENSG00000267533, ENSG00000267552, ENSG00000267561, ENSG00000267581, ENSG00000267592, ENSG00000267597, ENSG00000267598, ENSG00000267599, ENSG00000267629, ENSG00000267630, ENSG00000267642, ENSG00000267648, ENSG00000267653, ENSG00000267658,
ENSG00000267662, ENSG00000267676, ENSG00000267678, ENSG00000267681, ENSG00000267685, ENSG00000267692, ENSG00000267696, ENSG00000267699, ENSG00000267708, ENSG00000267714, ENSG00000267725, ENSG00000267737, ENSG00000267740, ENSG00000267750, ENSG00000267751, ENSG00000267764, ENSG00000267771, ENSG00000267778, ENSG00000267779, ENSG00000267827, ENSG00000267852, ENSG00000267858, ENSG00000267881, ENSG00000267905, ENSG00000267980,
ENSG00000267986, ENSG00000268061, ENSG00000268083, ENSG00000268107, ENSG00000268133, ENSG00000268148, ENSG00000268153, ENSG00000268163, ENSG00000268173, ENSG00000268186, ENSG00000268230, ENSG00000268243, ENSG00000268266, ENSG00000268267, ENSG00000268326, ENSG00000268364, ENSG00000268400, ENSG00000268434, ENSG00000268505, ENSG00000268510, ENSG00000268580, ENSG00000268643, ENSG00000268723, ENSG00000268744, ENSG00000268750,
ENSG00000268784, ENSG00000268790, ENSG00000268804, ENSG00000268858, ENSG00000268869, ENSG00000268870, ENSG00000268879, ENSG00000268889, ENSG00000268892, ENSG00000269014, ENSG00000269019, ENSG00000269026, ENSG00000269032, ENSG00000269037, ENSG00000269038, ENSG00000269054, ENSG00000269095, ENSG00000269107, ENSG00000269110, ENSG00000269118, ENSG00000269139, ENSG00000269145, ENSG00000269153, ENSG00000269179, ENSG00000269181,
ENSG00000269303, ENSG00000269304, ENSG00000269307, ENSG00000269388, ENSG00000269403, ENSG00000269460, ENSG00000269473, ENSG00000269476, ENSG00000269495, ENSG00000269514, ENSG00000269516, ENSG00000269519, ENSG00000269533, ENSG00000269590, ENSG00000269622, ENSG00000269646, ENSG00000269667, ENSG00000269680, ENSG00000269711, ENSG00000269749, ENSG00000269755, ENSG00000269761, ENSG00000269811, ENSG00000269859, ENSG00000269921,
ENSG00000269954, ENSG00000269961, ENSG00000269968, ENSG00000270024, ENSG00000270069, ENSG00000270084, ENSG00000270090, ENSG00000270111, ENSG00000270132, ENSG00000270136, ENSG00000270149, ENSG00000270177, ENSG00000270202, ENSG00000270248, ENSG00000270249, ENSG00000270252, ENSG00000270269, ENSG00000270273, ENSG00000270299, ENSG00000270316, ENSG00000270330, ENSG00000270332, ENSG00000270342, ENSG00000270344, ENSG00000270347,
ENSG00000270367, ENSG00000270411, ENSG00000270412, ENSG00000270419, ENSG00000270422, ENSG00000270427, ENSG00000270433, ENSG00000270435, ENSG00000270475, ENSG00000270504, ENSG00000270507, ENSG00000270512, ENSG00000270533, ENSG00000270549, ENSG00000270562, ENSG00000270575, ENSG00000270593, ENSG00000270604, ENSG00000270607, ENSG00000270634, ENSG00000270673, ENSG00000270699, ENSG00000270708, ENSG00000270714, ENSG00000270729,
ENSG00000270753, ENSG00000270761, ENSG00000270775, ENSG00000270781, ENSG00000270811, ENSG00000270814, ENSG00000270870, ENSG00000270876, ENSG00000270889, ENSG00000270891, ENSG00000270902, ENSG00000270916, ENSG00000270954, ENSG00000270982, ENSG00000270997, ENSG00000271002, ENSG00000271013, ENSG00000271022, ENSG00000271040, ENSG00000271042, ENSG00000271049, ENSG00000271064, ENSG00000271075, ENSG00000271086, ENSG00000271099,
ENSG00000271100, ENSG00000271101, ENSG00000271109, ENSG00000271119, ENSG00000271128, ENSG00000271159, ENSG00000271163, ENSG00000271181, ENSG00000271192, ENSG00000271200, ENSG00000271240, ENSG00000271253, ENSG00000271257, ENSG00000271264, ENSG00000271284, ENSG00000271309, ENSG00000271335, ENSG00000271357, ENSG00000271361, ENSG00000271365, ENSG00000271380, ENSG00000271397, ENSG00000271414, ENSG00000271418, ENSG00000271443,
ENSG00000271464, ENSG00000271474, ENSG00000271495, ENSG00000271500, ENSG00000271526, ENSG00000271536, ENSG00000271538, ENSG00000271565, ENSG00000271576, ENSG00000271606, ENSG00000271616, ENSG00000271631, ENSG00000271707, ENSG00000271714, ENSG00000271727, ENSG00000271741, ENSG00000271784, ENSG00000271849, ENSG00000271853, ENSG00000271855, ENSG00000271857, ENSG00000271874, ENSG00000271888, ENSG00000271890, ENSG00000271918,
ENSG00000271938, ENSG00000271949, ENSG00000271959, ENSG00000271991, ENSG00000272002, ENSG00000272053, ENSG00000272057, ENSG00000272081, ENSG00000272086, ENSG00000272104, ENSG00000272139, ENSG00000272145, ENSG00000272146, ENSG00000272154, ENSG00000272162, ENSG00000272172, ENSG00000272192, ENSG00000272195, ENSG00000272205, ENSG00000272250, ENSG00000272259, ENSG00000272269, ENSG00000272273, ENSG00000272277, ENSG00000272282,
ENSG00000272297, ENSG00000272384, ENSG00000272389, ENSG00000272407, ENSG00000272410, ENSG00000272430, ENSG00000272438, ENSG00000272442, ENSG00000272459, ENSG00000272476, ENSG00000272502, ENSG00000272508, ENSG00000272523, ENSG00000272524, ENSG00000272525, ENSG00000272546, ENSG00000272556, ENSG00000272562, ENSG00000272617, ENSG00000272639, ENSG00000272645, ENSG00000272647, ENSG00000272657, ENSG00000272662, ENSG00000272663,
ENSG00000272677, ENSG00000272679, ENSG00000272692, ENSG00000272693, ENSG00000272694, ENSG00000272710, ENSG00000272714, ENSG00000272721, ENSG00000272724, ENSG00000272734, ENSG00000272741, ENSG00000272752, ENSG00000272762, ENSG00000272772, ENSG00000272815, ENSG00000272822, ENSG00000272853, ENSG00000272869, ENSG00000272884, ENSG00000272888, ENSG00000272894, ENSG00000272896, ENSG00000272911, ENSG00000272916, ENSG00000272921,
ENSG00000272931, ENSG00000272933, ENSG00000272967, ENSG00000272969, ENSG00000272980, ENSG00000272994, ENSG00000273004, ENSG00000273015, ENSG00000273018, ENSG00000273025, ENSG00000273030, ENSG00000273046, ENSG00000273047, ENSG00000273049, ENSG00000273062, ENSG00000273066, ENSG00000273084, ENSG00000273106, ENSG00000273129, ENSG00000273137, ENSG00000273154, ENSG00000273155, ENSG00000273167, ENSG00000273171, ENSG00000273179,
ENSG00000273184, ENSG00000273189, ENSG00000273217, ENSG00000273249, ENSG00000273259, ENSG00000273269, ENSG00000273270, ENSG00000273272, ENSG00000273291, ENSG00000273297, ENSG00000273299, ENSG00000273331, ENSG00000273340, ENSG00000273341, ENSG00000273345, ENSG00000273432, ENSG00000273444, ENSG00000273472, ENSG00000273537, ENSG00000273570, ENSG00000273571, ENSG00000273596, ENSG00000273623, ENSG00000273654, ENSG00000273658,
ENSG00000273674, ENSG00000273701, ENSG00000273720, ENSG00000273724, ENSG00000273734, ENSG00000273750, ENSG00000273784, ENSG00000273796, ENSG00000273812, ENSG00000273860, ENSG00000273904, ENSG00000273961, ENSG00000274086, ENSG00000274114, ENSG00000274167, ENSG00000274173, ENSG00000274231, ENSG00000274259, ENSG00000274269, ENSG00000274293, ENSG00000274322, ENSG00000274430, ENSG00000274468, ENSG00000274491, ENSG00000274547,
ENSG00000274562, ENSG00000274579, ENSG00000274605, ENSG00000274647, ENSG00000274717, ENSG00000274732, ENSG00000274748, ENSG00000274755, ENSG00000274760, ENSG00000274769, ENSG00000274775, ENSG00000274798, ENSG00000274823, ENSG00000274836, ENSG00000274855, ENSG00000274874, ENSG00000274884, ENSG00000274915, ENSG00000274922, ENSG00000274934, ENSG00000274977, ENSG00000275017, ENSG00000275069, ENSG00000275103, ENSG00000275134,
ENSG00000275157, ENSG00000275161, ENSG00000275198, ENSG00000275210, ENSG00000275294, ENSG00000275359, ENSG00000275386, ENSG00000275395, ENSG00000275406, ENSG00000275437, ENSG00000275502, ENSG00000275503, ENSG00000275559, ENSG00000275589, ENSG00000275592, ENSG00000275613, ENSG00000275630, ENSG00000275634, ENSG00000275645, ENSG00000275646, ENSG00000275673, ENSG00000275674, ENSG00000275688, ENSG00000275693, ENSG00000275756,
ENSG00000275787, ENSG00000275839, ENSG00000275944, ENSG00000275945, ENSG00000275958, ENSG00000275981, ENSG00000276019, ENSG00000276067, ENSG00000276074, ENSG00000276087, ENSG00000276089, ENSG00000276100, ENSG00000276105, ENSG00000276109, ENSG00000276116, ENSG00000276141, ENSG00000276185, ENSG00000276206, ENSG00000276210, ENSG00000276302, ENSG00000276375, ENSG00000276386, ENSG00000276413, ENSG00000276418, ENSG00000276460,
ENSG00000276470, ENSG00000276494, ENSG00000276496, ENSG00000276521, ENSG00000276528, ENSG00000276538, ENSG00000276576, ENSG00000276609, ENSG00000276678, ENSG00000276680, ENSG00000276685, ENSG00000276718, ENSG00000276722, ENSG00000276771, ENSG00000276784, ENSG00000276805, ENSG00000276859, ENSG00000276873, ENSG00000276919, ENSG00000276923, ENSG00000276958, ENSG00000276991, ENSG00000277013, ENSG00000277041, ENSG00000277072,
ENSG00000277081, ENSG00000277108, ENSG00000277112, ENSG00000277142, ENSG00000277192, ENSG00000277269, ENSG00000277324, ENSG00000277327, ENSG00000277357, ENSG00000277427, ENSG00000277444, ENSG00000277460, ENSG00000277465, ENSG00000277469, ENSG00000277496, ENSG00000277502, ENSG00000277511, ENSG00000277524, ENSG00000277542, ENSG00000277553, ENSG00000277568, ENSG00000277572, ENSG00000277583, ENSG00000277599, ENSG00000277602,
ENSG00000277611, ENSG00000277715, ENSG00000277718, ENSG00000277752, ENSG00000277764, ENSG00000277782, ENSG00000277809, ENSG00000277830, ENSG00000277878, ENSG00000277907, ENSG00000277916, ENSG00000277922, ENSG00000277967, ENSG00000277986, ENSG00000278013, ENSG00000278020, ENSG00000278041, ENSG00000278050, ENSG00000278077, ENSG00000278144, ENSG00000278215, ENSG00000278234, ENSG00000278324, ENSG00000278333, ENSG00000278334,
ENSG00000278388, ENSG00000278400, ENSG00000278404, ENSG00000278406, ENSG00000278421, ENSG00000278499, ENSG00000278592, ENSG00000278621, ENSG00000278630, ENSG00000278665, ENSG00000278678, ENSG00000278708, ENSG00000278773, ENSG00000278822, ENSG00000278861, ENSG00000278883, ENSG00000278886, ENSG00000278893, ENSG00000278915, ENSG00000278918, ENSG00000278922, ENSG00000278951, ENSG00000278952, ENSG00000278953, ENSG00000278962,
ENSG00000278963, ENSG00000278965, ENSG00000278966, ENSG00000278982, ENSG00000278986, ENSG00000278991, ENSG00000278999, ENSG00000279014, ENSG00000279021, ENSG00000279023, ENSG00000279029, ENSG00000279031, ENSG00000279035, ENSG00000279036, ENSG00000279044, ENSG00000279048, ENSG00000279056, ENSG00000279063, ENSG00000279066, ENSG00000279068, ENSG00000279069, ENSG00000279086, ENSG00000279106, ENSG00000279114, ENSG00000279122,
ENSG00000279123, ENSG00000279128, ENSG00000279129, ENSG00000279139, ENSG00000279140, ENSG00000279147, ENSG00000279149, ENSG00000279161, ENSG00000279162, ENSG00000279164, ENSG00000279166, ENSG00000279173, ENSG00000279174, ENSG00000279183, ENSG00000279190, ENSG00000279198, ENSG00000279212, ENSG00000279214, ENSG00000279221, ENSG00000279227, ENSG00000279243, ENSG00000279251, ENSG00000279253, ENSG00000279255, ENSG00000279257,
ENSG00000279259, ENSG00000279273, ENSG00000279283, ENSG00000279284, ENSG00000279296, ENSG00000279306, ENSG00000279320, ENSG00000279322, ENSG00000279326, ENSG00000279329, ENSG00000279340, ENSG00000279346, ENSG00000279362, ENSG00000279363, ENSG00000279367, ENSG00000279368, ENSG00000279369, ENSG00000279376, ENSG00000279378, ENSG00000279393, ENSG00000279397, ENSG00000279407, ENSG00000279410, ENSG00000279420, ENSG00000279422,
ENSG00000279423, ENSG00000279427, ENSG00000279430, ENSG00000279433, ENSG00000279441, ENSG00000279444, ENSG00000279446, ENSG00000279450, ENSG00000279455, ENSG00000279460, ENSG00000279472, ENSG00000279476, ENSG00000279479, ENSG00000279482, ENSG00000279484, ENSG00000279488, ENSG00000279489, ENSG00000279491, ENSG00000279499, ENSG00000279504, ENSG00000279523, ENSG00000279536, ENSG00000279539, ENSG00000279551, ENSG00000279569,
ENSG00000279576, ENSG00000279579, ENSG00000279584, ENSG00000279587, ENSG00000279588, ENSG00000279590, ENSG00000279591, ENSG00000279592, ENSG00000279601, ENSG00000279602, ENSG00000279605, ENSG00000279609, ENSG00000279610, ENSG00000279613, ENSG00000279617, ENSG00000279628, ENSG00000279631, ENSG00000279641, ENSG00000279642, ENSG00000279650, ENSG00000279663, ENSG00000279673, ENSG00000279683, ENSG00000279689, ENSG00000279691,
ENSG00000279692, ENSG00000279698, ENSG00000279704, ENSG00000279708, ENSG00000279711, ENSG00000279713, ENSG00000279730, ENSG00000279742, ENSG00000279744, ENSG00000279747, ENSG00000279752, ENSG00000279753, ENSG00000279775, ENSG00000279779, ENSG00000279781, ENSG00000279785, ENSG00000279791, ENSG00000279799, ENSG00000279813, ENSG00000279827, ENSG00000279840, ENSG00000279845, ENSG00000279850, ENSG00000279852, ENSG00000279859,
ENSG00000279865, ENSG00000279877, ENSG00000279879, ENSG00000279882, ENSG00000279883, ENSG00000279884, ENSG00000279886, ENSG00000279901, ENSG00000279907, ENSG00000279908, ENSG00000279917, ENSG00000279925, ENSG00000279929, ENSG00000279930, ENSG00000279946, ENSG00000279959, ENSG00000279971, ENSG00000279979, ENSG00000279988, ENSG00000279993, ENSG00000280014, ENSG00000280017, ENSG00000280022, ENSG00000280028, ENSG00000280032,
ENSG00000280035, ENSG00000280040, ENSG00000280041, ENSG00000280046, ENSG00000280050, ENSG00000280053, ENSG00000280057, ENSG00000280059, ENSG00000280073, ENSG00000280079, ENSG00000280097, ENSG00000280109, ENSG00000280113, ENSG00000280122, ENSG00000280129, ENSG00000280132, ENSG00000280136, ENSG00000280138, ENSG00000280139, ENSG00000280148, ENSG00000280151, ENSG00000280152, ENSG00000280154, ENSG00000280155, ENSG00000280157,
ENSG00000280160, ENSG00000280161, ENSG00000280163, ENSG00000280177, ENSG00000280178, ENSG00000280186, ENSG00000280187, ENSG00000280193, ENSG00000280194, ENSG00000280198, ENSG00000280211, ENSG00000280217, ENSG00000280233, ENSG00000280238, ENSG00000280239, ENSG00000280240, ENSG00000280247, ENSG00000280252, ENSG00000280254, ENSG00000280262, ENSG00000280265, ENSG00000280266, ENSG00000280277, ENSG00000280300, ENSG00000280302,
ENSG00000280303, ENSG00000280304, ENSG00000280311, ENSG00000280316, ENSG00000280326, ENSG00000280331, ENSG00000280340, ENSG00000280347, ENSG00000280351, ENSG00000280357, ENSG00000280362, ENSG00000280363, ENSG00000280364, ENSG00000280365, ENSG00000280367, ENSG00000280368, ENSG00000280371, ENSG00000280400, ENSG00000280408, ENSG00000280414, ENSG00000280417, ENSG00000280419, ENSG00000280426, ENSG00000280440, ENSG00000280449,
ENSG00000280453, ENSG00000280530, ENSG00000280537, ENSG00000280560, ENSG00000280571, ENSG00000280603, ENSG00000280607, ENSG00000280649, ENSG00000280671, ENSG00000280734, ENSG00000280778, ENSG00000280852, ENSG00000280890, ENSG00000280893, ENSG00000280904, ENSG00000280916, ENSG00000280987, ENSG00000281008, ENSG00000281010, ENSG00000281039, ENSG00000281126, ENSG00000281162, ENSG00000281267, ENSG00000281311, ENSG00000281348,
ENSG00000281501, ENSG00000281548, ENSG00000281566, ENSG00000281641, ENSG00000281656, ENSG00000281676, ENSG00000281769, ENSG00000281772, ENSG00000281808, ENSG00000281855, ENSG00000281937, ENSG00000281938, ENSG00000282033, ENSG00000282034, ENSG00000282097, ENSG00000282199, ENSG00000282206, ENSG00000282278, ENSG00000282381, ENSG00000282413, ENSG00000282501, ENSG00000282527, ENSG00000282682, ENSG00000282718, ENSG00000282728,
ENSG00000282804, ENSG00000282827, ENSG00000282836, ENSG00000282840, ENSG00000282870, ENSG00000282885, ENSG00000282922, ENSG00000282950, ENSG00000282975, ENSG00000282988, ENSG00000282995, ENSG00000282996, ENSG00000283000, ENSG00000283005, ENSG00000283010, ENSG00000283023, ENSG00000283108, ENSG00000283117, ENSG00000283142, ENSG00000283149, ENSG00000283151, ENSG00000283156, ENSG00000283162, ENSG00000283186, ENSG00000283189,
ENSG00000283196, ENSG00000283201, ENSG00000283208, ENSG00000283219, ENSG00000283224, ENSG00000283228, ENSG00000283233, ENSG00000283234, ENSG00000283245, ENSG00000283246, ENSG00000283251, ENSG00000283253, ENSG00000283263, ENSG00000283294, ENSG00000283299, ENSG00000283321, ENSG00000283332, ENSG00000283352, ENSG00000283382, ENSG00000283390, ENSG00000283396, ENSG00000283411, ENSG00000283430, ENSG00000283451, ENSG00000283467,
ENSG00000283485, ENSG00000283491, ENSG00000283515, ENSG00000283519, ENSG00000283525, ENSG00000283528, ENSG00000283529, ENSG00000283549, ENSG00000283563, ENSG00000283580, ENSG00000283590, ENSG00000283618, ENSG00000283619, ENSG00000283627, ENSG00000283635, ENSG00000283663, ENSG00000283679, ENTPD1, ENTPD1-AS1, ENTPD2, ENTPD3, ENTPD3-AS1, ENTPD4, ENTPD5, ENTPD6,
ENTPD7, ENTPD8, ENTR1, ENTREP1, ENTREP2, ENTREP3, ENY2, EOGT, EOLA1, EOLA1-DT, EOLA2, EOLA2-DT, EOMES, EP300, EP300-AS1, EP400, EP400P1, EPAS1, EPB41, EPB41L1, EPB41L2, EPB41L3, EPB41L4A, EPB41L4B, EPB41L5,
EPB42, EPC1, EPC1-AS1, EPC2, EPCAM, EPCIP-AS1, EPDR1, EPG5, EPHA1, EPHA10, EPHA2, EPHA3, EPHA4, EPHA5, EPHA5-AS1, EPHA6, EPHA7, EPHB1, EPHB2, EPHB3, EPHB4, EPHB6, EPHX1, EPHX2, EPHX3,
EPHX4, EPIC1, EPM2A, EPM2A-DT, EPM2AIP1, EPN1, EPN2, EPN2-AS1, EPN3, EPO, EPOP, EPOR, EPPK1, EPRS1, EPS15, EPS15-AS1, EPS15L1, EPS8, EPS8L1, EPS8L2, EPS8L3, EPYC, ERAL1, ERAP1, ERAP2,
ERBB2, ERBB3, ERBB4, ERBIN, ERC1, ERC2, ERCC1, ERCC2, ERCC3, ERCC4, ERCC5, ERCC6, ERCC6L, ERCC6L2, ERCC6L2-AS1, ERCC8, EREG, ERF, ERFE, ERFL, ERG, ERG28, ERGIC1, ERGIC2, ERGIC3,
ERH, ERI1, ERI2, ERI3, ERICH1, ERICH2, ERICH3, ERICH6, ERICH6-AS1, ERLEC1, ERLIN1, ERLIN2, ERLN, ERLNC1, ERMAP, ERMARD, ERMN, ERMP1, ERN1, ERN2, ERO1A, ERO1B, ERP27, ERP29, ERP44,
ERRFI1, ERV3-1, ERVE-5, ERVK3-1, ERVMER34-1, ESAM, ESAM-AS1, ESCO1, ESCO2, ESD, ESF1, ESM1, ESPL1, ESPN, ESPNL, ESR1, ESR2, ESRP1, ESRP2, ESRRA, ESRRB, ESRRG, ESS2, ESYT1, ESYT2,
ESYT3, ETAA1, ETF1, ETFA, ETFB, ETFBKMT, ETFDH, ETFRF1, ETHE1, ETNK1, ETNK1-DT, ETNK2, ETNPPL, ETS1, ETS2, ETV1, ETV2, ETV3, ETV4, ETV5, ETV6, EVA1A, EVA1A-AS, EVA1B, EVA1C,
EVC, EVC2, EVI2A, EVI2B, EVI5, EVI5L, EVL, EVPL, EVPLL, EVX1, EVX1-AS, EVX2, EWSAT1, EWSR1, EXD1, EXD2, EXD3, EXO1, EXO5, EXOC1, EXOC1L, EXOC2, EXOC3, EXOC3L1, EXOC3L2,
EXOC3L4, EXOC4, EXOC5, EXOC5P1, EXOC6, EXOC6B, EXOC7, EXOC8, EXOG, EXOSC1, EXOSC10, EXOSC2, EXOSC3, EXOSC4, EXOSC5, EXOSC6, EXOSC7, EXOSC8, EXOSC8P1, EXOSC9, EXPH5, EXT1, EXT2, EXTL1, EXTL2,
EXTL3, EXTL3-AS1, EYA1, EYA2, EYA3, EYS, EZH1, EZH2, EZHIP, EZR, EZR-AS1, F10, F11, F11-AS1, F11R, F12, F13A1, F2, F2R, F2RL1, F2RL3, F3, F5, F7, F8,
FA2H, FAABTP, FAAH, FAAH2, FAAP100, FAAP20, FAAP24, FABP1, FABP3, FABP5, FABP5P3, FABP5P5, FABP6, FADD, FADS1, FADS2, FADS3, FADS6, FAF1, FAF2, FAH, FAHD1, FAHD2A, FAHD2B, FAIM,
FAIM2, FALEC, FAM107A, FAM107B, FAM110A, FAM110B, FAM110C, FAM111A, FAM111A-DT, FAM111B, FAM114A1, FAM114A2, FAM117A, FAM117B, FAM120A, FAM120AOS, FAM120B, FAM120C, FAM124A, FAM124B, FAM131A, FAM131B-AS2, FAM131C, FAM133A, FAM133B,
FAM133GP, FAM135A, FAM135B, FAM138B, FAM13A, FAM13B, FAM13C, FAM149B1, FAM151B, FAM151B-DT, FAM156A, FAM157A, FAM157D, FAM161A, FAM161B, FAM162A, FAM167A, FAM168A, FAM168B, FAM169A, FAM169BP, FAM170A, FAM170B-AS1, FAM171A1, FAM171A2,
FAM171B, FAM174A, FAM174A-DT, FAM174B, FAM174C, FAM177B, FAM178B, FAM181A, FAM181A-AS1, FAM184A, FAM184B, FAM185A, FAM186A, FAM187A, FAM187B, FAM187B2P, FAM193A, FAM193B, FAM199X, FAM204A, FAM209A, FAM209B, FAM20A, FAM20B, FAM20C,
FAM216A, FAM217B, FAM218A, FAM219A, FAM219B, FAM21EP, FAM220A, FAM221A, FAM221B, FAM222A, FAM222A-AS1, FAM222B, FAM225A, FAM225B, FAM227A, FAM227B, FAM228A, FAM228B, FAM229A, FAM229B, FAM234A, FAM234B, FAM237A, FAM237B, FAM239C,
FAM240C, FAM241A, FAM241B, FAM24B, FAM27B, FAM27C, FAM30A, FAM32A, FAM3A, FAM3B, FAM3C, FAM43A, FAM43B, FAM47E, FAM47E-STBD1, FAM50A, FAM50B, FAM53A, FAM53B, FAM66B, FAM66C, FAM76A, FAM76B, FAM78B, FAM81A,
FAM81B, FAM86B1, FAM86B2, FAM86B3P, FAM86C1P, FAM86C2P, FAM86DP, FAM86EP, FAM86FP, FAM86GP, FAM86HP, FAM86JP, FAM86KP, FAM86MP, FAM87B, FAM88B, FAM89A, FAM89B, FAM8A1, FAM90A10P, FAM91A1, FAM99B, FAM9B, FAM9C, FAN1,
FANCA, FANCB, FANCD2, FANCD2OS, FANCE, FANCG, FANCI, FANCL, FANCM, FANK1, FANK1-AS1, FAR1, FAR2, FAR2-AS1, FAR2P2, FAR2P3, FARP1, FARP2, FARS2, FARS2-AS1, FARS2-AS2, FARSA, FARSB, FAS, FASN,
FASTK, FASTKD1, FASTKD2, FASTKD3, FASTKD4, FASTKD5, FAT1, FAT1P1, FAT2, FAT3, FAT4, FAU, FAUP3, FAUP4, FAXC, FAXDC2, FBF1, FBH1, FBL, FBLIM1, FBLL1, FBLN1, FBLN2, FBLN5, FBLN7,
FBN1, FBN1-DT, FBN2, FBN3, FBRS, FBRSL1, FBXL12, FBXL13, FBXL14, FBXL15, FBXL16, FBXL17, FBXL18, FBXL19, FBXL19-AS1, FBXL2, FBXL20, FBXL22, FBXL3, FBXL4, FBXL5, FBXL6, FBXL7, FBXL8, FBXL9P,
FBXO10, FBXO11, FBXO15, FBXO16, FBXO17, FBXO2, FBXO21, FBXO22, FBXO24, FBXO25, FBXO27, FBXO28, FBXO3, FBXO30, FBXO31, FBXO32, FBXO33, FBXO34, FBXO34-AS1, FBXO36, FBXO38, FBXO39, FBXO4, FBXO41, FBXO42,
FBXO43, FBXO44, FBXO45, FBXO46, FBXO47, FBXO48, FBXO5, FBXO6, FBXO7, FBXO8, FBXO9, FBXW11, FBXW2, FBXW4, FBXW5, FBXW7, FBXW8, FBXW9, FCER2, FCF1, FCF1P3, FCGR2A, FCGR3A, FCGRT, FCHO1,
FCHO2, FCHSD1, FCHSD2, FCMR, FCN2, FCN3, FCRL3-AS1, FCRL5, FCRLA, FCRLB, FCSK, FDFT1, FDPS, FDX1, FDX2, FDXACB1, FDXR, FECH, FEM1A, FEM1B, FEM1C, FEN1, FENDRR, FER, FER1L4
